Organism: Homo sapiens
Source: GTRD 20.06 (part 2 of 4)
Method: at least one ChIP-seq meta-cluster of the factor in the promoter, -1000 to +100 bp from the transcription start site

Bound genes, continued:
MYOM3, C19orf53, CPSF6, ENSG00000216324, TMEM168, EXOSC3, DHODH, TLK1, LINC00680, SLC1A5, SPATA1, RNF128, CTDSPL2, VIPAS39, CNPPD1, NELFA, HAUS2, MIR4512, AARS1, AC100835.1, C5AR1, HDAC7, HSD52, ENSG00000229473, ENSG00000280139,
CLK2, FAM66B, CHLSN, LPXN, SKA2, INO80E, FTSJ3, TUBA1B, BAZ2A, RNF170, RBM7, KLKP1, RNA5SP440, CCAR2, AP002893.1, ENSG00000235679, TINAGL1, LCN6, AC137590.2, RPRD2, KIFC3, GALNT18, NDC1, LOC124900414, PPP1R3E,
PGP, DTWD1, ERCC6L2, BCAS1, ENSG00000224647, FAM181A-AS1, CTSL, AC009127.1, MAPK7, YAE1-DT, MRPL40, ASIC4, MFSD2B, TES, PCED1B, AL009181.1, GAS2L1, CAMKK1, DGKA, MOSPD1, BMF, MRPL58, NCAM1, ENSG00000279992, BCL2L2,
NUP37, CDC42P1, ZNF273, SHISA5, DAP3, NDFIP2-AS1, PGC, EGLN2, AC114956.3, SPECC1L-ADORA2A, CCDC86P2, C11orf21, CDC25B, TNS1, H2AZ2-DT, CATSPER2P1, TMX2, SHF, ENSG00000258101, FAM131B-AS2, RBM27, GALNTL5, GINS3, AC093821.1, ENSG00000230428,
RCOR1, MOV10L1, SLC31A2, CCDC71L, BTRC, RNU6-492P, OGT, DNAJA4, ENSG00000252139, RHBDL1, AC008957.3, COQ8A, BLACE, ANKRD6, ENSG00000223508, RNF187, LYPD5, ABL2, SLC7A6, AC107884.2, PGGT1B, RN7SL688P, ABHD18, CACNB4, ENSG00000267952,
THTPA, NPR3, RUFY3, SLC25A10, YWHAZ, GOLGA1, FCER2, AC084871.1, SEC62, TYK2, TTC39A, ADORA1, ZNF544, LRRC57, DERL3, ENSG00000224579, MIR4776-2, FAM185A, XPO4, KIAA1586, CD109, KCNIP3, ATP5MJ, DYRK4, YIPF7,
ASPSCR1, SLC25A51, ENSG00000259910, ENSG00000230834, TM2D1, SDAD1, FGFR3P6, RPL27, MRPL27, ENSG00000256769, LINC02453, ENSG00000273299, AP005482.2, LZTR1, FAAP20, ZBTB43, NDEL1, PRPF6, AC117394.2, SKIL, SSR4P1, EMP3, PIH1D2, MRPS12, ZNF195,
HEXIM2, LOC105372738, GDAP1, HSP90AA1, NUDT2, SNX3, IMPDH1, CA14, ENSG00000277112, PGLS, CWC25, ENSG00000280129, ENSG00000141979, AC092140.1, RRAGC-DT, ADIPOR2, CGB1, AC097532.2, CAPN1, CIC, PDLIM2, PRKCH, TBPL1, GLTC1, SMPD1,
RFESD, ZNF619, USP9X, ENSG00000277602, AP003774.1, HOXB-AS3, PSPH, COX7C, PITPNA, RAD9A, GPR137, TIAM1, PLEKHM1, CDCA8, SYN1, ENSG00000272556, GRM4, LINC00668, BAHD1, TK1, CANT1, UBE2L3, NIPSNAP1, LOC124900430, LRRC36,
CFAP99, SLC40A1, GAL3ST1, RNU2-58P, HAPLN2, VAPB, MCM10, DSTN, CARF, AL445190.1, WARS1P1, DDX19A, ETFRF1, WASHC2C, UCHL5, CDC123, WWP1-AS1, LINC03009, ARG2, HIPK1, CCP110, ELK4, FBXO31, TDRD3, ID2,
GPR146, PTK6, RNU6-1105P, ENSG00000264093, AKAP13, ENSG00000225398, ENSG00000280177, SSX2IP, C3orf38, AP003174.1, PPP1R27, GP1BB, FAM13A, MAT2A, ENSG00000248050, COA6, RNU6-601P, MTLN, MIR6781, DSTYK, FAM120B, APOE, LOC124904917, REV1, WDSUB1,
LINC02102, VKORC1, PARPBP, GPR15LG, AC245884.1, ILF3, PLEKHH3, SMIM10, MAP2K7, NAA35, ETHE1, MRPL18, ZIC2, TRIM11, ZNF837, RNF216, PUM2, ZNF596, AL161937.1, AL592071.1, RNA5SP404, AC021549.1, MAPKAPK5-AS1, ENSG00000274086, TLCD1,
ENSG00000257065, CHMP7, NAGK, SNX29P2, ERCC1, ATP6V0B, NPW, PHF7, DNAH2, ZNF593, SPTY2D1, AIFM2, AC090952.2, FBLN2, TOGARAM2, TRIP4, AC080129.1, AC110491.1, PRDM10, ENSG00000272752, AC009511.2, ENSG00000228175, FRA10AC1, PTPA, SDHB,
FAM167A-AS1, DHPS, CPNE5, DMAP1, NDUFAF1, GALK1, RB1CC1, WDR43, ELP6, ACSF2, PHF14, RPSAP31, NUPR1, GRPEL1, GLYATL2, ST8SIA6, MVB12A, LINC01775, TRIM47, C6orf141, ESPN, FAM87B, PYROXD2, TGS1, CDC50A,
CKAP4, MST1, BLCAP, AL121890.3, TNS3, FMC1-LUC7L2, ENSG00000253072, ARHGAP45, ENSG00000244627, UMODL1, NBPF15, AL356859.1, ENSG00000228274, SLC45A4, TMPRSS11E, LRRC27, FASN, EEF2, IL23A, HSD17B14, SLC35H1, GLUL, SHANK2, YIF1B, TNNT1,
REEP1, ENSG00000228903, AC100801.1, RNU1-38P, ENSG00000243538, SMYD4, SLC18B1, P2RX6, ENSG00000279446, KYAT3, H2BC6, ELP3, MPZL1, FMO1, RPS10-NUDT3, FLCN, ENSG00000237054, ODAD3, GPR176-DT, ENSG00000276206, HGS, ENSG00000250061, TSFM, LINC02753, INTS2,
ENSG00000249679, LOC124904039, TARS1, ABCF1, ENSG00000271616, ENSG00000204003, HADHA, MGP, TXNIP, ABCC5-AS1, SF3B5, AL354984.2, BUD23, SLC33A2, ZC3HC1, ADAM17, TRIM69, AC022098.4, CLVS1, AC058791.1, ZBED11, AP000424.2, UEVLD, ENSG00000229064, LRRC20,
SEC14L4, ENSG00000272721, NELFCD, ZNF672, TMEM43, STRN, ATP5ME, NUDCD3, ENSG00000230739, ITM2C, ENSG00000279181, IL18R1, NOA1, NPPA-AS1, TDRD1, AC004817.2, TTLL6, PEX1, NPTXR, CNN1, AC009097.4, CEBPA-DT, REPIN1, CARS1, CDK1,
ENSG00000276470, PALMD, RNA5SP276, LCOR, RNA5SP96, AL160291.1, CCR5AS, SMURF1, MTFR1L, ENSG00000269533, CNDP2, KATNBL1, ANGPTL1, ORC2, ZNF461, TTC41P, LIN37, ARHGAP4, MYL12B, EXOSC8P1, IGF1R, LINC00898, DMXL1, LINC03099, STK10,
MED24, NXPH1, ENTPD5, HAGHL, MDC1, GTF3C1, LRRC14B, EXO1, RNU1-142P, HMCN2, CEND1, ENSG00000215878, ANKRD13C, AC012615.1, ZNF778, ENSG00000274605, SLC25A15, AC069366.2, AL450345.1, APCDD1L, B3GALT4, EP300, MAST3, HCRTR1, NXN,
HMGCR, MTCH2, F12, VSTM2L, AURKAIP1, ENSG00000244300, IMPA1, CLUH, AC008268.1, ANKS1A, RPL22P19, DZANK1, ENSG00000272663, ALKBH8, ZNF225-AS1, GSTCD, LRRC4C, YTHDF1, BRIX1, AL021578.1, TFRC, ING1, ENSG00000230091, TESMIN, RBM12B,
PVALB, ENSG00000258957, AC073896.4, JAG1, DNAH17, DDHD2, LINC01679, PRDM1, C1QTNF1-AS1, ENSG00000270244, ENSG00000228737, LSM2, POLD3, ANKRD36, FERMT1, AGBL5, TNPO3, TMEM86A, AC011511.3, PTPRK, IKZF3, AC004803.1, PRR15L, AC053503.5, NKAPD1,
ZNF892, AC008403.3, MIR3165, CEBPA, EPS8, ENSG00000283679, ARFRP1, RNU6ATAC32P, PRKCD, MANF, MX1, CSAD, ACP1, POLA2, RNU6-1008P, APBB3, ZNF282, ENSG00000280444, FOXRED1, ENSG00000256372, LOC105371956, MIR211, SMG7-AS1, TINCR, CCDC148,
RNU1-108P, AC002310.4, RBM12B-AS1, OAT, TIGAR, RIBC1, DDX56, ZNF674-AS1, THAP10, SMARCD3, H2AX, TPM1, PWP1, NFIA-AS1, AKAP8L, ISY1-RAB43, KLK13, METTL2B, HOXC6, RN7SL812P, ENSG00000249956, LRP10, AL138831.2, LINC01307, AC137936.1,
MRS2, CUL3, MAP4K5, PLEKHB2, SLC3A2, SKA1, ENSG00000283577, RPL8, CCDC125, TKFC, VRK3, ZFPL1, LINC01227, OXT, YY1AP1, PSMC5, MIR4458HG, ZKSCAN8, CYP4B1, SMG5, ENSG00000261574, PCSK2, TUBGCP5, RPAP2, MIR4312,
ATP1A1-AS1, RAD1, TBCK, H2AZ2, BDKRB1, CREBRF, TNFRSF10B-AS1, LINC01485, CIB4, NDUFS2, EFCAB13, CKS1B, ENSG00000277269, PTBP1, TRAPPC9, MYCBPAP, CD24, DZIP3, NDUFV2, GRIA4, ARMC1, ACSS3, ENSG00000235945, ENSG00000254610, HYLS1,
NDUFB9, AC022007.1, PTGES3L-AARSD1, HYAL3, PIPOX, ELOB, SLC35D1, CSRP1, TJP2, ATP5MG, TTC23L, EIF3J, ENSG00000263748, HTT, C3orf85, KIF18A, MUC12, SAE1, SCN4B, RDM1P5, SMG1, CSAG1, MRPS10, RTEL1, ENSG00000249249,
TNFAIP2, LOC100652758, AC135050.5, EDEM2, PRAM1, UXS1, PLEKHB1, KMT2A, CKMT2, UQCC5, ENSG00000278013, ASXL1, SUN3, SRP14, ENSG00000261514, LINC00885, ANKLE2, WDR74, FAM162A, RNA5SP155, ENSG00000272762, SMARCD2, FAM228B, EMP2, AC022441.2,
ABRAXAS2, HACD3, HOMEZ, ALOXE3, SIGLEC17P, KIF1B, DDX5, ARSD, TNFRSF10A, PDE6D, ENSG00000260572, ENSG00000279320, GPRIN2, EFNB3, DENND4A, RPUSD3, NBR1, JMJD4, AL353597.1, CNOT9, GATA4, EIF3H, TMEM151B, AC009093.2, MFSD11,
ENSG00000236751, CASC11, GRK6, COX6C, SLC27A4, SDHAP2, UBXN6, PSMC3IP, DYNLRB2, ENSG00000280331, DYM, RTKN, GARNL3, AC010976.1, DDB1, GM2A, ENSG00000281855, CDK11B, SPINT1, AC110769.2, AC233992.3, CD70, WNT10A, AP4M1, TECPR2,
ENSG00000279901, PDPR2P, YTHDF2, TYW2, WTAPP1, AMOTL2, CTNS, CCDC8, ENSG00000248337, COA6-AS1, THADA, TRGV7, PHC2, AMZ1, DRC10, ENSG00000273004, C4orf51, PCED1A, ANKRD53, BOLA3, SF3A1, CREB3, PSMD5, SAR1B, VPS13D,
AC068205.2, PSMA1, CNBD2, TRMT112, LOC105379109, ZNF257, PARP12, DBF4B, RNASEH2C, USP37, ENSG00000242136, CCND1, CNOT8, AC132872.1, STX4, F10, ENSG00000278963, TMEM151A, TRUB1, TNRC6B, ENSG00000239559, UAP1, RBM39, UNC5A, ITCH,
LCN2, ENSG00000257327, TRMT13, CYP4V2, ENSG00000275834, TMEM51-AS2, NECAP1, ENSG00000260927, NBR2, RNA5SP371, KCNG3, SIRT6, AC008763.1, ACAP3, MTND5P11, MTFP1, ENSG00000270781, TRIM74, ZNF181, ST6GAL1, TRPC4AP, RBM18, COPS8, TRIM52, ZNF19,
ENAH, BPTF, CAPN8, CEBPB-AS1, ZER1, AL356414.1, NCKAP1, TAF4, INPPL1, HERPUD1, FBXL9P, CUL5, PCNX2, ENSG00000272562, TBC1D10A, PI4KA, ENSG00000280327, CTNND1, TMEM37, RHOB, RHOC, UBE2Q2P13, DNAJC4, SPNS1, MGAT4A,
RNF44, RNF139-DT, AC009570.1, ENSG00000263312, SLIRP-OT1, KNL1, SNORD4B, ENTPD3-AS1, ATP5PB, RUBCN, CAMTA1, SLC25A12, FAM3C, RIPOR1, EFTUD2, AC243585.2, TSPAN32, ITFG2, ELMO1, PATZ1, HSPA1B, CTIF, WDR37, RPL23AP80, ADD1,
SDC1, KIF17, PRKACA, DISP3, AC095057.2, PROSER3, PTPN4, ROMO1, TMEM134, TYSND1, LMNB1, PIK3C2G, TSLIG2, PGM3, ENSG00000224441, PHF23, SCAF1, FASTKD2, TRPC3, ENTREP2, ZKSCAN2, TLE1, NEU4, LSM7, LOC102723831,
NQO1, POLR3E, RPL13, ENSG00000260565, AP000911.1, USP45, HOXD11, AC080013.3, AC025165.4, RAB24, ZNF326, VAT1, SYNJ1, MIR6811, RN7SKP192, RAVER1, CPSF1, EVI2B, MIR3913-1, ENSG00000223804, TRAP1, VPS72, PPP5C, MTMR3, KDM2A,
DNHD1, AC133919.2, CEP83, MIR7853, BICD1, AL139288.1, PPP1R21, MYCBP2, PNPLA6, SLC16A1, MFSD6, RMDN1, AC104564.4, FANCG, TGFBRAP1, TMEM105, MINCR, ENSG00000144455, MUCL1, CFAP68, RNF144B, CXCL3, CHFR, BORCS5, HOXA4,
ENSG00000249780, FBXW8, STRN4, LIMA1, ENSG00000258457, RNF126, MYL12A, LRMDA, SMURF2, PCSK6, RP1, PDSS1, RNF138, APH1A, MED17, GID8, DLAT, PPEF1, SNORA13, ENSG00000263884, TBP, RNF213-AS1, LOXL4, ZNF12, PIK3AP1,
PAPOLA, NUP50, AC253536.3, DYNLL1, RAPGEF6, HDAC11-AS1, MIDEAS, RGS3, ACAA2, SYAP1, ENSG00000280671, LEO1, RPP14, NET1, SECISBP2, POP1, SNHG7, RGL2, UGT1A6, MED18, EIF2AK3, BNIP2, DCAF17, ZSCAN16-AS1, DNAJA2-DT,
RAD50, AAR2, SH3BP2, ENSG00000279491, MAP3K11, KIAA0825, ADAT2, MAP2K4, OSGEP, ARL2BP, MYO1A, POLI, ENSG00000237352, ENSG00000235892, AC079790.1, TRPV4, MIR7854, MOCS2, ENSG00000197099, CUEDC2, GNAL, LACTB2, ZFX, RALA, FRS2,
LEPROT, ADAT3, SNX6, LOC105370532, TCAP, SNHG10, RPL9, BRINP3, ETFDH, MTMR10, USP53, DDX59, ENSG00000272259, AC122694.1, TMTC2, CDCA5, ETS2, OSBP2, ENSG00000255439, TTC33, KDF1, SNX5, ADGRA3, ENSG00000279140, ERH,
DNAH14, AC104653.2, MAVS, RPS5P5, METTL25B, POLR2I, ACSL1, MRPL19, SAR1A, HEMK2, AEN, AC092068.1, ATAD3B, LTO1, FAM193A, ISCA2, AC034102.3, HACL2, OTUD6B-AS1, GALC, EGLN1, SNORD61, SRRD, PFN1, ACTR3B,
RREB1, BIRC5, AC005342.1, TMA16, MORF4L2, SP100, GFUS, USP20, AC127496.5, KITLG, AC012081.1, ANKRD13C-DT, RPL17-C18orf32, GPX4, RAB14, AGL, FSIP1, GASK1B, LINC02756, ENSG00000283352, ENSG00000278665, SNORD15A, MROH1, FBXO17, PEDS1-UBE2V1,
ENSG00000271919, EIF2B3, TCF12, SNAI1, RNF20, AC124067.4, LLGL2, PKN3, EHF, FGFR4, MUC12-AS1, ZNF793-AS1, GLE1, ENSG00000183308, RMDN3, ENSG00000233529, AC022509.4, TMT1B, MT-ATP6, SMG9, RUVBL1, TMEM170A, TMEM185B, INTS6L, PSMG3,
AKT2, PGAM1P5, SFXN3, COL6A5, DGLUCY, FBXO36, OBSCN-AS1, LATS2, KMT5A, MTR, ENSG00000176700, BPIFB2, TCIRG1, LPCAT3, SPAG9, SRCAP-AS1, PINK1, AC078777.1, MYO15A, QARS1, ITGB1, RPL38, LGALS8, NDRG1, GPSM2,
RAB4B, NSUN4, ENSG00000255400, ENSG00000256222, ENSG00000171714, TUBB4B, NCK1-DT, KRABD2, YARS1, PPID, AF129075.2, PPIP5K2, DIABLO, ENSG00000234695, SNRNP70, CATSPERD, FDXACB1, CYP2S1, ENO3, WDFY1, ENSG00000279410, AC005225.2, SGMS2, ELFN1-AS1, MASP1,
ACAA1, IARS1, AC069287.3, VPS11, CFP, ENSG00000178636, ENSG00000272969, GOLGB1, ENSG00000237775, MTCO3P12, ICA1, LMTK3, CHRNA4, SNHG20, AKTIP, N4BP2, KAT14, PIM3, ENSG00000258284, AMZ2, PACS1, USP14, PDPR, ZBTB35, FAM8A1,
COPB2, SPAG8, AC027277.2, SLC44A1, PANK1-AS1, NPTX1, C4orf36, SNORD95, CHEK1, AC106791.2, AP006621.1, ULK4, TUFM, FOSL2, ITSN1, DPF3, CLTCL1, MAPK14, AC009093.4, RNU12, PEX2, SNORD59A, DDX19B, AL512598.1, IGSF10,
ENO1, ADAMTS13, PUM1, GUCY1B1, RCAN1, XYLT1, ZNF804B, DARS1-AS1, LINC00869, TMC6, KIN, PITPNA-AS1, XRCC6, ENSG00000272921, ENSG00000260923, BBIP1, A2M-AS1, MIR6863, PGAM1, MIS18A, ENSG00000261804, FBXO8, METTL3, RPAP1, CHI3L1,
USF1, ZNF805, LINC00189, LRP6, MTA1, SLCO3A1, ENSG00000120341, MMP11, AC239799.1, MIR548AW, SNORA17B, RRP15, NAT9, ENSG00000267135, NUDT8, SETD6, LOC105371062, ENSG00000258285, NTM-AS3, ZNF839, ABCC11, ACTRT3, CD27-AS1, SMC3, CLTB,
ENSG00000120709, MYO3B-AS1, LGALSL, AC013436.1, UFSP1, COMMD1, GPBP1L1, TTC38, MRPS34, AC011891.2, POFUT2, SREBF1, RNU2-19P, MRPL34, SLC4A1AP, TEDC1, APBB2, ERVW-1, SERP1, GPR3, SUPT7L, TRMO, AC099524.1, EIF2B5, LSG1,
C11orf86, ENSG00000248275, TMEM70, UVSSA, SPAST, ENSG00000225066, EML2, NDRG3, ATG5, MKRN2, MTUS1, BDP1, DENND6B, ENSG00000255427, UNC119, ENSG00000245552, RAB37, AHRR, DCK, ADGRG1, TSN, MAP1A, CYLD, PPA2, PSMD13,
COX16, RPS3, AP000944.1, ENSG00000255145, TMCO1, ALG5, RAB35-AS1, HPS4, IMP4, BCL2A1, SNORA26, NELFB, WWC2, SEC22C, CLCN6, TEAD1, NECTIN1, RHOF, SNORD46, SNHG17, KNSTRN, COL9A2, LOC124909425, VPS36, MRPS33,
ENSG00000267346, MIR1249, OTUD6B, MHENCR, MAP4K3-DT, AC144450.1, PMPCA, HMCES, UBAP1, HOMER1, LRRC41, P2RX4, WDPCP, AP1G1, GABPA, NFKBID, MGAT1, ENSG00000259242, TWF2-DT, CXXC1, ENSG00000255136, PAXBP1, AC125494.1, ENSG00000248092, ENSG00000227634,
PTP4A2, ACTMAP, E2F4, CREB3L3, BUD13-DT, LRRC46, PRMT7, ENTPD6, RETREG1, MYO1H, GRM8-AS1, ATM, MEF2A, AC026316.2, NMT1, ENSG00000271991, ZNF24, MIR4522, ADAM15, HPS3, SDCBP2-AS1, CEACAM7, AP1S2, ZFAND3, ACVR1,
RPL21P116, WASL-DT, RFWD3, NUFIP1, MARCHF6-DT, KHNYN, GTF2A2, ZNF394, AC063976.1, EPHA10, LINC01547, ENSG00000279005, LIMCH1, CNTD1, NDUFV1-DT, HIRIP3, NCBP2, IDI1, SORBS3, RERE, SUGT1-DT, MOSPD3, IVNS1ABP, ITGAV, AC067930.1,
AC140118.1, KBTBD2, ENSG00000271855, GTF2I, LINC00365, ARL16, RPLP2, TMEM165, CRYGA, MIR5694, ENSG00000280167, TCF4, EFCAB14, ENSG00000232354, C9orf85, ENSG00000249942, RNU5A-1, UFD1, BANF1, RANGAP1, ENSG00000260249, RMND5B, TRAPPC14, FAM227B, DPP8,
ILKAP, ARL4A, DNAJC27-AS1, WDR26, PDLIM3, ENSG00000272195, RAPGEF5, CTNNA2, SVIL, TFF1, KCNK13, GLRX, ENSG00000254992, DRG1, AC092920.1, PTPN11, TMEM116, ANTXRL, CCT8, U2AF2, RING1, GPN1, ZNF436, ENSG00000232504, AC012038.2,
SAAL1, RBBP8NL, ENSG00000198948, LINC00656, ENSG00000256632, LINC00933, MTHFD2L, ABHD3, RBM15, AL356310.1, TGM1, RNVU1-21, CEP63, ATP5PD, RNA5SP221, GNS, SCARB1, MAP7-AS1, BFSP1, YAP1, AC008667.4, RNVU1-28, ZNF44, TMEM50A, ZKSCAN4,
AJ009632.2, MSH5-SAPCD1, POLD2, TMEM208, CCN2, ARVCF, TMEM223, AC010333.3, ENSG00000229970, PTGFRN, GUSBP2, IL20, VMA21, AL732314.6, LGR6, ENSG00000279353, LINC03064, ENSG00000166848, SPACA9, ENSG00000225292, HES6, ZG16B, PLAUR, CDR2, TM2D3,
RTL10, PVT1, AC005759.1, LRRD1, PALS1, SELENBP1, ANKRD11, UQCRH, PAIP1, ENSG00000250629, ENSG00000259753, NPC1, SETDB2, SMAD3, HMGB1, RNF139, CDHR2, CEP250, GGACT, GCNT2, TRD-AS1, MOB4, SNHG29, ENSG00000263917, PTPN12,
LINC01124, ENSG00000241143, AC079305.3, POLR2L, ESF1, ZNF524, ENSG00000267335, CMTR2, TTC7A, ENSG00000244239, TMPRSS3, FBXL12, AC007637.1, MRPL4, RNU6-886P, MBOAT2, NARF-AS2, HLCS, ENSG00000237861, POLR3A, RBKS, ADPRS, EBF4, ENSG00000232912, AP003419.3,
APOBEC3D, SLC22A4, TRIAP1, SERBP1, UBE2E1, HCG9, EOLA1-DT, UROD, ENSG00000259700, ENSG00000227245, LDC1P, CNGA3, ENSG00000258465, GCSAML, SRSF4, LINC02980, ENSG00000273654, H2BC26, OSGEPL1, C9orf78, ENSG00000226419, TPD52, STK16, ZFAT, ADTRP,
BCDIN3D-AS1, RNU2-17P, VMA22, RN7SL521P, ST8SIA5, MIR141, KANSL1, PRKCZ, SLC36A1, ENSG00000234261, ENSG00000264029, HNRNPAB, LENG8-AS1, CXXC5, DIO2, MAGOHB, PCDH12, H4C3, TTC39C, ZP1, RNF4, EXOC7, ABCD3, TMEM263, ENSG00000249673,
ENSG00000267446, DYNLT4, DUS3L, ENSG00000267002, ESRRG, HECTD4, SMIM30, ENSG00000256643, NDUFA3, SART3, AGA, MLLT11, CDK12, RNF38, GNA13, ARFGAP1, UQCRB, HYAL1, LGALS8-AS1, ZNF580, ZFP62, UQCRFS1-DT, UBE2Z, ZNF446, NHSL3,
CDH13-AS2, TOP2B, TM7SF3, KCTD19, CHMP4A, FEZ2, MIR4674, CES2, MORN2, UBE2V1P4, LOC124900425, SNORD33, ENSG00000148362, FKBP2, ZBTB20, ENSG00000236500, AC020910.5, SLF1, EIF1, RPS27, SENP1, YME1L1, RNU6-813P, ARID5A, MRPS25,
COPB1, EXOSC5, AF213884.3, RRAS, DAPK2, MFAP4, PBK, MYRIP, NKAIN1, PCBP1, TRAF3IP2-AS1, HOXA5, HOOK2, AC138512.1, WDR13, SH3BP5L, ENSG00000256500, MIR5188, ATXN7L3B, ZNF280D, KLK10, HADHB, ZNF408, PHYH, ATXN7L3-AS1,
SVIP, SPECC1, ENSG00000258590, C15orf40, ENSG00000260404, ENSG00000264644, AL121829.2, LRRFIP2, STAG3L4, ENSG00000227014, IL32, LINC00052, NACC1, PALM3, AC134312.2, POLDIP3, SMG7, IGF2BP3, AC010280.1, IKBKG, EFCAB7, NUDT5, ENSG00000266575, C1QTNF6, ELOC,
ENSG00000279119, TEFM, TRIM17, WEE2-AS1, CHTF18, TIGD2, RN7SL326P, CDC42SE1, COX5B, RNLS, NDUFS1, TBC1D4, SMARCAD1-DT, ENSG00000254854, ATP13A1, MED15, VXN, ASCL4, FHL2, PHLDB2, PRLR, ARLN, LAMC2, MIR3181, COG4,
LYPLAL1, RNU6-928P, ANKRD16, SSR4, CENPL, MED20, LENG1, ACAD8, PPP3CC, LTAP1, ENSG00000253720, RPS12, LTN1, ENSG00000253959, BRD2, LDAH, TMEM11, IGHD3-9, ATG2A, ARHGEF2-AS1, IQCC, CDT1, ENSG00000257800, HSPB1, CTU2,
RNU6-566P, LOC105372480, MADD, AZIN1, RAB18, SUCLA2-AS1, BTBD9, AC003988.1, GLI3, PLA2G4C-AS1, IL4I1, GEMIN5, SLX9, NRG4, ENSG00000230992, INTS14, ENSG00000279841, KCNE1, TSLIG3B, MIR4437, THAP1, CHN2, YJU2B, ENSG00000279590, TOMM40,
ICMT, PTGES3L, CT55, EFEMP2, CTDNEP1, AC068675.1, NAA80, DNAAF10, SLC13A2, AL139412.1, ASNS, SMARCC1, CCDC47, CLSTN3, ENSG00000260742, SRI, CCND3, DHRS13, TFDP2, DKK1, SNRNP25, C1RL, TLE6, FAM135A, AC105020.6,
ENSG00000273155, AC007638.1, BRD3OS, TPRN, ENSG00000228144, MIEF1, CCR5, PRELID3B, ENSG00000203441, FOLR3, ENSG00000267265, RPLP1, SUPV3L1, GOLM1, PHC1, ANP32E, FER1L4, STXBP4, SMNDC1, ENSG00000229167, PAF1, CPEB1, RCC2-AS1, SIRAL2, BCL7B,
RAB20, PARN, POLDIP2, ERI1, AC004771.3, NBPF1, FAT1, AL118558.3, EEFSEC, ENSG00000272524, TTLL9, VIRMA, MAPKAPK5, AC074050.2, CUL7, AC114401.1, MIR5092, RNF113A, AL512274.1, NDUFA10, ARAP1, AARS2, PIK3R2, TMT1A, PUS1,
PPIB, HIKESHI, FRRS1, SLC25A3P1, ST6GALNAC4, COX17, NAGA, GPALPP1, RND3, ZNF692-DT, AC008735.2, AL358790.1, ENSG00000238045, ASF1A, AC015936.2, ADNP, NDUFB3, TFR2, SNHG28, AL133410.1, ANTXR2, ENSG00000259562, PTP4A3, TOMM7, ARHGEF7,
SMAD7, UBE2D3, HMGN1, AL499627.1, ARID1A, PSIP1, FP325332.1, TFPI2, DPH7, UBFD1, TPTEP1, MCTS2, MAP2, BCKDHA, ELAVL1, NRF1, DARS2, SAFB2, SYPL1, NLGN2, PNPLA4, ENSG00000267261, CYP2AB1P, ERRFI1, NUTF2,
GOT1, ATP5F1B, NQO2-AS1, ENSG00000279322, MROH6, CLSTN2, BPI, ZNF329, ZBTB6, GCLC, FOXJ2, GAPDH, ENSG00000213160, ENSG00000256748, LOC100420647, PEX5, ENSG00000246334, C14orf93, LNC-LBCS, STRN3, TM9SF4, SLC25A34, AL357033.3, EIF2S1, EBP,
SDF2L1, LINC01558, TEAD4, BCAT2, ENSG00000274430, SFI1, ENSG00000248118, MYL5, FAM78A, NPDC1, KLK2, ENSG00000228917, DBX1, SNAPC5, ZNF436-AS1, CCDC157, ENSG00000167807, YBEY, SNCG, CD83, IFTAP, ALG10, ENSG00000280311, NCF2, AACS,
MPDU1, AP001178.3, LINC02731, VLDLR-AS1, TSGA10, AC068790.3, CFAP20DC, PTPRB, LINC02709, CCT2, UBE3B, ENSG00000254483, ENSG00000272645, NRSN2, RNU6-1010P, SUN1, MIR762HG, SETD2, MYDGF, SLC27A1, CILP, TBC1D31, ESR1, TRIM27, GMPPA,
ENSG00000227589, SAMD10, HP1BP3, AIRIM, CDC20, RPLP0P2, SIRT3, KLC4, RNU7-194P, MICU1, DLG4, CFH, SLC4A8, RAB7A, LRIG2, CAMP, ENSG00000256514, PATL1, LINC01968, CBFA2T3, PACSIN1, KIAA1217, CD151, TFIP11-DT, TRAK1,
ULBP1, ENSG00000258691, FLACC1, ENSG00000196826, ATP8B1-AS1, PARGP1, NPR1, RN7SKP193, CCM2, ZBTB40, ZMAT3, MOK, KRT87P, EIF4E2, ENSG00000245958, POLR1B, IL15, ENSG00000243832, SLCO2A1, HAPSTR1, LMNTD2, LINC01634, RN7SL211P, AC005746.2, TP53INP2,
FAF2, LAMTOR5, LOC124908064, SCAMP3, MYO15B, AFAP1L1, GPATCH4, ZC3H6, CSPG5, PLEKHM1P1, ENSG00000259699, CCDC194, YPEL1, METTL17, ENSG00000105889, YAE1, FERMT2, ENSG00000260735, USF2, CYGB, MIMS1, PRIMPOL, MIR4328, CST5, ZNF552,
AGK-DT, AP001372.1, JPX, LRRC40, JADE3, ITIH4, ATP2C1, ENSG00000276784, CPEB1-AS1, SRP14-DT, ENSG00000227706, ZNF385A, AL020996.1, HSPA5-DT, PXK, TSR1, ZNF669, DMTF1-AS1, NGLY1, ALPL, ENSG00000226239, SPA17, LINC00958, AL160006.1, GAN,
PARVB, MAK16, LINC02772, LMLN, F7, TSNAX-DT, TNPO1, INPP5F, ENSG00000231369, ENSG00000278922, SHARPIN, MED9, ZNF276, CCNI, LINC02482, HEATR5A-DT, DRC12, LOC124902629, SLC25A3, PLAAT4, LOC101927377, ENSG00000253852, ENSG00000236617, ENSG00000254929, AC008572.1,
ATP8B4, TCFL5, SLC30A10, PHOSPHO2, SORT1, RPL24, PDHA1, ENSG00000265453, MKLN1, ANKRD63, AC124944.1, FZD8, UBE2Q2, SLC19A1, LRRC52-AS1, POLR2E, IL5, ACOT7, HGFAC, ST7-OT4, SNORD54, SNAP47, RRP1B, ACADM, ZSCAN30,
AC084262.1, HOXC9, AC004160.1, PDRG1, TBC1D24, PIGO-AS1, ACTN3, ANKRD13D, DAZAP1, AAGAB, LINC01635, LOC105375743, RPS11, FAM110C, DHX32, TECR, METTL5, GSDMC, CSNK1G1, SLC4A7, AC108058.1, EMG1-1, COG1, REG4, MIPEPP3,
LINC02057, PPP1R35-AS1, CHCHD4, SCAT2, RPL6, MYH7B, ENSG00000225642, PHF20L1, PRAME-AS, TOR1AIP1, RPGRIP1L, NOTUM, TSG101, FMR1-AS1, BBOF1, ENSG00000261431, ACBD5, MAL2, NAA50, PRPF40B, BLTP3B-DT, UBE4A, TTR, MAP3K4-AS1, DECR2,
EXOSC9, STAT4, HISLA, N4BP1, TCN1, INTS6-AS1, VN2R10P, ZNF791, AMDHD2, GON7, CLYBL, SNRPA1, RABL6, RIF1, EFHD1, VPS28, AC138811.1, AC025766.1, OCRL, PAK1, AKR1A1, ENSG00000235491, TMCC1-DT, STAP2, MMP10,
SLC6A6, PSMD12, ZNF124, ENSG00000266441, ENSG00000225442, ETNK2, ENSG00000232903, KLRG1, AIFM1, SFXN5, HS6ST2, GFAP, GALNT11, ENSG00000197943, LOC105370947, CCNT1, BAIAP2L1, ENSG00000247699, TMEM167A, ZNF444, PCM1, NRAD1, NCSTNP1, EPCIP-AS1, ENSG00000237436,
KRABD3, ENSG00000233871, MPLKIP, CPED1, TMEM9, UBE3A, MIR4271, CISD3, WDHD1, ZNF146, TMEM242, RANBP17, PPP1R26, AL022313.2, DNAJA2, ZNF333, ENSG00000265818, RPL7AP4, SNAP29, LINC01565, MAPT, ENSG00000174840, PPOX, CSTPP1, ENSG00000251062,
ENSG00000253660, RN7SL832P, FEM1B, CYP20A1, CDK8, IFNAR1, ACP3, SLC37A3, EEF1B2, KBTBD6, IP6K1, STX10, AC242426.3, EPB41L4A, CSTF3-DT, KLHL17, CA8, LINC03011, GOLPH3, PPP2CA, ZNF786, LINC01482, EMP1, MIR4432HG, ENSG00000273015,
TENT4B, CAMK2D, EMC8, BHLHE40-AS1, MORN1, PDIA5, LRATD1, MIR4734, HAUS5-DT, IQCH, TIPE1, PLEC, ZNF292, TFF3, APOO, ETV4, FITM1, USO1, PANK3, CD101-AS1, CCNL2, IL17B, SCRN1, MYRF, ERMAP,
C1orf174, SEPTIN7P13, ZHX1-C8orf76, NR2E1, HNRNPUL1, KRT15, COQ9, LMNB1-DT, RNA5SP324, CCNK, RN7SL653P, UGGT1, SHB, LINC01978, AC015802.4, ENSG00000227203, MIR6165, AC135048.3, CDC25C, B4GALNT1, AL133343.1, APBB1, DNAJC18, GLB1L, AL161668.4,
CASP4, MYG1, PFKM, FBXO34, SAC3D1, ENSG00000255318, THOC1, SSNA1, SHLD3, HSF4, COMTD1, HEXA-AS1, RPE, STK40, DDX42, EIF1AD, MYCNUT, TSPAN4, ENSG00000230832, SMG8, TPD52L2, LUZP1, TMEM144, ARIH2, NCAM2,
BRI3, AQP1, ENSG00000235009, UGT2B15, GSPT1, ZNF141, AC124303.1, PRKAR2B, ZNF555, FABP5P3, CERK, GRPEL2, CACNA1A, MRPL48, ENSG00000224043, ENSG00000271874, PON2, EIF3K, BBS1, COL22A1, ZNF107, PHF1, SPIN3, ENSG00000253120, ITM2B,
TOX4, ENSG00000252192, PIGG, SAMD4B, SPICE1, NANOS2, IFT56, BLNK, FBXL6, ENSG00000250727, MSTO1, G3BP2, SMC1A, LOC105371430, ALDH3A2, FOXS1, UFC1, GSR, DMTN, HMMR, COA8, NDUFB10, NEURL2, HEXA, DNM2,
SYNCRIP, CASP3, PHF3, PCID2, MTF2, ENSG00000228918, RPL37A-DT, OST4, PSTK, MED13, UQCR10, MRPS15, GHRL, GPS2, IL21R, SYT17, LINC02098, SPECC1L, ENSG00000279086, AC243773.2, TMEM62, TMEM161B, RPS13, RPL37, ITPKC

Factor: ESRRA (estrogen related receptor alpha)
